Osteomalacia
Homo sapiens, Harmonizome dataset DISEASES Text-mining Gene-Disease Association Evidence Scores 2025

A bone remodeling disease that has_material_basis_in a vitamin D deficiency which results_in softening located_in bone. (Human Disease Ontology, DOID_10573)

Set type: disease
Association: gene-disease associations from automated text-mining of biomedical literature
Measurement: association by text-mining

Genes (309):
FGF23, PTH, PHEX, MEPE, DMP1, SLC34A3, CYP27B1, ALPL, KL, BGLAP, SLC34A1, CYP24A1, EMP1, GC, ENPP1, CYP2R1, SOST, TNFSF11, PHOSPHO1, GALNT3, FAM20C, FGF7, SPP1, FGFR1, TNFRSF11B,
SFRP4, CASR, ACP5, IBSP, FGF6, FGF16, FGF3, FGF22, FGF20, FGF18, FGF5, ALB, FGF8, FGF17, FGF9, FGF4, FGF10, RUNX2, CYP27A1, TRPV5, S100G, TRPV6, CLCN5, SLC20A2, SP7,
IGF1, LRP2, PTHLH, SLC20A1, SLC34A2, COL1A2, CTSK, DKK1, ALPP, CUBN, LRP5, COL1A1, MGP, GNAS, BMP2, REN, INS, FRZB, ATP6V1B1, FGFR4, FGF1, ATP6V0A4, CHSY3, NR1I2, ANKH,
PTH1R, ALPI, DHCR7, ALPG, ARSJ, CYP3A4, OCRL, B2M, FGFR3, IL6, KHDRBS3, DSPP, ESR1, FGF19, MT1E, ATP4A, ATP12A, SST, EPO, ABCC6, CTNNB1, FURIN, TNF, SLC4A1, FGF13,
NADSYN1, CALB1, DNAH8, CRP, IL1B, FN1, TGFB1, CLCN7, LEP, SLC22A6, GCM2, FGF2, SATB2, BMP1, CYP19A1, GPT, SDF4, TCIRG1, CRTAP, IL1A, SLC25A18, CAMP, AHSG, TNFRSF11A, FGF21,
KLB, FDPS, AP2S1, TGM2, SPARC, NFATC1, SSTR2, LRP6, MSTN, FAM20B, FGFR2, HAMP, PLS3, PPIG, IFITM5, IFNG, CA2, XPR1, NF1, FAM20A, IL10, P3H1, PRL, WNT1, FOXI1,
MSX2, ADIPOQ, SOX9, IHH, IL17A, GAPDH, CD34, WNT10B, MAPK3, MMP13, BMP4, BMP7, CD4, ACAN, SLC9A3, OSTM1, FRS2, AMBP, NFKB1, OSGEP, POMC, GPRC6A, SERPINF1, AGT, SSTR1,
BGN, CP, CST3, ACE, WDR72, PTH2R, GNRH1, ABCC2, HIF1A, APOM, CLDN12, CSF1, AKT1, FOS, KCNJ1, TAF8, GGCX, WNT3A, SLC17A1, ATP2B1, PDIA3, COL10A1, IL4, GNA11, PRKACA,
CKMT2, PRKACG, PPARG, CKB, CKM, CKMT1B, MMP9, PRKACB, IL2, TOR1A, EGR1, STATH, DKK2, ACTB, CLDN16, PCSK2, SNX10, PXDNL, PXDN, WNT16, GPT2, ATP7B, CLDN2, ZBTB40, COL2A1,
SLC26A7, OGA, NPPA, AMBN, DKK4, AMDHD1, FGF11, DEFB4B, NR1H4, CTNS, HRAS, CXCL8, SHBG, CSH1, OSCAR, NT5E, NR1I3, NR4A2, FNDC5, ENTPD2, FKBP10, AVP, JUN, ENPP6, FGFRL1,
TLL1, DCN, MTOR, PDPN, ENAM, CSH2, IL11, CTSB, ECE1, COL4A3, ENPP3, ECEL1, SLC13A1, SLC11A2, STX16, MEN1, EGF, DEFB4A, POSTN, CYP7A1, F2, HNF4A, SMAD9, ABCC4, KREMEN2,
GPX7, SRC, CALCR, MB, CYP11A1, BCL2, SLC9B2, GPX6, GGPS1, GPX8, SLC39A8, GCG, TP53, ELN, SLC12A3, GPX3, LOX, PIK3CA, GPX5, GPX2, NCAM1, DLX5, PIK3CD, PTGS2, DCSTAMP,
GSK3B, PIK3CG, LCN2, PIK3CB, GHRL, UCMA, LGR4, IL15, BEND2
